Norovirus Hu/GII-4/CGMH22/2010/TW full_polyprotein 1..1699
Homo sapiens, Enrichr library Virus-Host PPI P-HIPSTer 2020

Set type: human proteins that interact, or are predicted to interact, with a virus or viral protein
Resource: http://phipster.org/

Genes (57):
ABL1, APP, ARHGEF4, ATM, BAG3, BRCA1, CALR, CBX5, CD8A, CDK2, CSNK2A1, CTNNB1, CUL1, CUL3, DIAPH1, ELAVL1, EP300, ESR1, EVL, EZR, FASLG, FN1, GRB2, GSK3B, HSP90AA1,
HSP90AB1, LILRB1, LILRB2, MSN, NPM1, PFAS, PKM, PLEC, PSMD1, SFN, SQSTM1, SRC, SRPK2, STAT1, STAT3, SUMO2, TAP2, TERF1, TERF2, TP53, TRAF2, TRIB3, VARS1, VCAM1, VCP,
WASF1, YWHAB, YWHAE, YWHAG, YWHAH, YWHAQ, YWHAZ
